Compounds and their targets, Probes & Drugs
Organism: Homo sapiens

PD182890: OPRD1 (cellular pActivity 4.95)
(-)-isoelaeocarpiline: OPRD1 (cellular pActivity 5.0)
PD091309: OPRD1 (cellular pActivity 5.09); OPRK1 (cellular pActivity 5.73); OPRL1 (cellular pActivity 7.28)
ASIMADOLINE: OPRD1 (cellular pActivity 5.1); OPRM1 (cellular pActivity 4.22); OPRK1 (agonist; biochemical pActivity 8.25; cellular pActivity 9.3; drug target)
WAY-654340: OPRD1 (cellular pActivity 5.17); OPRM1 (cellular pActivity 5.17)
PROSTEPHABYSSINE: OPRD1 (cellular pActivity 5.26)
PD182888: OPRD1 (cellular pActivity 5.29)
PD093275: OPRD1 (cellular pActivity 5.46); OPRM1 (cellular pActivity 6.63)
PD092764: OPRD1 (cellular pActivity 5.59); OPRK1 (cellular pActivity 5.49); OPRM1 (cellular pActivity 6.67)
N-methylstephisoferulin: OPRD1 (cellular pActivity 5.6)
PD093281: OPRD1 (cellular pActivity 5.62); OPRM1 (cellular pActivity 7.28)
Tyr-Pro-Gly-Trp-NMeNle-Asp-Phe-NH2: OPRD1 (cellular pActivity 5.64); CCKBR (cellular pActivity 9.66)
N-methylstephuline: OPRD1 (cellular pActivity 5.68)
GRANDISINE D: OPRD1 (cellular pActivity 5.78)
GRANDISINE F: OPRD1 (cellular pActivity 5.81)
PD179248: OPRD1 (cellular pActivity 5.82)
PD180499: OPRD1 (cellular pActivity 5.85); OPRK1 (cellular pActivity 7.4); OPRM1 (cellular pActivity 7.82)
PD092738: OPRD1 (cellular pActivity 5.86); OPRM1 (cellular pActivity 7.04)
SALVINORIN B ETHOXYMETHYL ETHER: OPRD1 (cellular pActivity 5.99); OPRM1 (cellular pActivity 7.39); OPRK1 (cellular pActivity 9.49)
PD093277: OPRD1 (cellular pActivity 6.14); OPRM1 (cellular pActivity 7.28)
LONGANINE: OPRD1 (cellular pActivity 6.16)
PD093279: OPRD1 (cellular pActivity 6.17); OPRK1 (cellular pActivity 5.55); OPRM1 (cellular pActivity 7.24)
C[L-mTyr-D-pro-L-Phe-D-trp]: OPRD1 (cellular pActivity 6.17); OPRM1 (cellular pActivity 7.43); OPRK1 (cellular pActivity 7.11)
PD092742: OPRD1 (cellular pActivity 6.3); OPRM1 (cellular pActivity 7.68)
PD092760: OPRD1 (cellular pActivity 6.33); OPRK1 (cellular pActivity 6.15); OPRM1 (cellular pActivity 7.38)
PD092758: OPRD1 (cellular pActivity 6.41); OPRM1 (cellular pActivity 7.61)
PD090874: OPRD1 (cellular pActivity 6.5); OPRM1 (cellular pActivity 7.62); OPRK1 (cellular pActivity 7.72)
PD181900: OPRD1 (cellular pActivity 6.62); KCNH2 (cellular pActivity 6.33)
PD093273: OPRD1 (cellular pActivity 6.67); OPRK1 (cellular pActivity 5.94); OPRM1 (cellular pActivity 7.69)
PD241393: OPRD1 (cellular pActivity 6.72); OPRK1 (cellular pActivity 6.31); OPRM1 (cellular pActivity 8.0)
PD184146: OPRD1 (cellular pActivity 6.72); OPRM1 (cellular pActivity 7.85); OPRK1 (cellular pActivity 8.0)
PD187300: OPRD1 (cellular pActivity 6.89); OPRK1 (cellular pActivity 8.55); OPRM1 (cellular pActivity 8.77)
PD093289: OPRD1 (cellular pActivity 6.89); OPRM1 (cellular pActivity 7.78); OPRK1 (cellular pActivity 7.63)
PD092750: OPRD1 (cellular pActivity 6.97); OPRK1 (cellular pActivity 6.97); OPRM1 (cellular pActivity 8.12)
EWB-3-14: OPRD1 (cellular pActivity 7.05); OPRK1 (cellular pActivity 8.4); OPRM1 (agonist; biochemical pActivity 9.22; cellular pActivity 9.22)
naloxonazine: OPRD1 (cellular pActivity 7.1); OPRK1 (cellular pActivity 7.27); OPRM1 (cellular pActivity 8.52)
PD138203: OPRD1 (cellular pActivity 7.16); OPRK1 (cellular pActivity 8.96); OPRM1 (covalent; cellular pActivity 9.39)
BMS986188: OPRD1 (cellular pActivity 7.3)
PD187303: OPRD1 (cellular pActivity 7.54); OPRK1 (cellular pActivity 9.47); OPRM1 (cellular pActivity 9.59)
MCL-432: OPRD1 (cellular pActivity 7.57); OPRK1 (cellular pActivity 8.0); OPRM1 (cellular pActivity 7.92)
